regulation of neuromuscular synaptic transmission
Rattus norvegicus, Gene Ontology annotations

Any process that modulates the frequency, rate or extent of neuromuscular synaptic transmission.

Identifier: GO:1900073
Parent terms: is a modulation of chemical synaptic transmission
Regulates: regulates neuromuscular synaptic transmission
Child terms with annotated genes: positive regulation of neuromuscular synaptic transmission (2)
Aspect: biological process
Evidence codes: ISO sequence orthology

Genes annotated directly (1):
- Bdkrb2 (bradykinin receptor B2): involved in, ISO

Further genes annotated to more specific terms (2):
- Rapsn (receptor-associated protein of the synapse)
- Nlgn1 (neuroligin 1)
